Organism: Rattus norvegicus
Source: Alliance of Genome Resources disease annotations
Evidence codes: IEA electronic annotation

Associated genes (1):
- Slc25a1 (solute carrier family 25 member 1): implicated via orthology, IEA based on SLC25A1 (Hsa), sea (Dme)

Disease: combined D-2- and L-2-hydroxyglutaric aciduria
A 2-hydroxyglutaric aciduria characterized by neonatal-onset encephalopathy with severe hypotonia, intractable seizures, respiratory distress, and lack of psychomotor development resulting in early death that has material basis in homozygous or compound heterozygous mutation in the SLC25A1 gene on chromosome 22q11.21.
Identifier: DOID:0111619
Synonyms: combined D-2-hydroxyglutaric acidemia and L-2-hydroxyglutaric acidemia; combined D-2-hydroxyglutaric aciduria and L-2-hydroxyglutaric aciduria; combined D,L-2-hydroxyglutaric aciduria; D2L2AD; D,L-2-HGA; D,L-2-hydroxyglutaric acidemia
Parent terms: is a 2-hydroxyglutaric aciduria; is a autosomal recessive disease
